Organism: Saccharomyces cerevisiae S288C
Source: Saccharomyces Genome Database phenotype annotations (part 3 of 3)

Genes whose perturbation gives this phenotype, continued:
- RPC11: reduction of function, systematic mutation set, chromosome transmission fidelity (CTF) assay, indicative of chromosome instability (CIN); metascore strong (multiple hit) PMID:21552543
- RPC37: conditional, large-scale survey, chromosome transmission fidelity (CTF) assay | semi-permissi, indicative of chromosome instability (CIN); metascore strong (single hit) PMID:21552543
- RPF1: conditional, large-scale survey, chromosome transmission fidelity (CTF) assay | semi-permissi, indicative of chromosome instability (CIN); metascore weak (multiple hit) PMID:21552543
- RPL30: conditional, large-scale survey, chromosome transmission fidelity (CTF) assay | semi-permissi, indicative of chromosome instability (CIN); metascore strong (multiple hit) PMID:21552543
- RPL40A: overexpression, homozygous diploid, large-scale survey, sectoring due to loss of a chromosome fragment, an indicator of altered chromosome stability PMID:10454593
- RPL40B: overexpression, homozygous diploid, large-scale survey, sectoring due to loss of a chromosome fragment, an indicator of altered chromosome stability PMID:10454593
- RPN1: conditional, large-scale survey, chromosome transmission fidelity (CTF) assay | semi-permissi, indicative of chromosome instability (CIN); metascore strong (single hit) PMID:21552543
- RPN11 (proteasome regulatory particle lid subunit RPN11): conditional, large-scale survey, chromosome transmission fidelity (CTF) assay | semi-permissi, indicative of chromosome instability (CIN); metascore weak (single hit) PMID:21552543
- RPN5: conditional, classical genetics, chromosome transmission fidelity (CTF) assay | elevated temp, indicative of chromosome instability (CIN); score intermediate PMID:20174551; conditional, large-scale survey, chromosome transmission fidelity (CTF) assay | semi-permissi, indicative of chromosome instability (CIN); metascore weak (single hit) PMID:21552543
- RPN6: conditional, classical genetics, elevated temperature, indicative of chromosome instability (CIN) PMID:20174551; conditional, large-scale survey, chromosome transmission fidelity (CTF) assay | semi-permissi, indicative of chromosome instability (CIN); metascore strong (multiple hit) PMID:21552543
- RPO21: conditional, large-scale survey, chromosome transmission fidelity (CTF) assay | semi-permissi, indicative of chromosome instability (CIN); metascore weak (single hit) PMID:21552543
- RRP4: conditional, large-scale survey, chromosome transmission fidelity (CTF) assay | semi-permissi, indicative of chromosome instability (CIN); metascore strong (multiple hit) PMID:21552543
- RRP43: reduction of function, systematic mutation set, chromosome transmission fidelity (CTF) assay, indicative of chromosome instability (CIN); metascore weak (single hit) PMID:21552543
- RSC3 (Rsc3p): conditional, large-scale survey, chromosome transmission fidelity (CTF) assay | semi-permissi, indicative of chromosome instability (CIN); metascore weak (single hit) PMID:21552543
- RSC8: conditional, large-scale survey, chromosome transmission fidelity (CTF) assay | semi-permissi, indicative of chromosome instability (CIN); metascore strong (single hit) PMID:21552543
- RTT103: null, large-scale survey, chromosome transmission fidelity (CTF) assay, sectoring due to loss of a chromosome fragment, indicative of chromosome instability (CIN) PMID:16172405
- RVB2: conditional, classical genetics, chromosome transmission fidelity (CTF) assay | elevated temp, indicative of chromosome instability (CIN); score severe PMID:20174551
- SBA1: null, classical genetics, increased frequency of chromosome loss PMID:10454593; overexpression, homozygous diploid, large-scale survey, sectoring due to loss of a chromosome fragment, an indicator of altered chromosome stability PMID:10454593
- SCC2: conditional, large-scale survey, chromosome transmission fidelity (CTF) assay | semi-permissi, indicative of chromosome instability (CIN); metascore strong (multiple hit) PMID:21552543
- SCC4: conditional, large-scale survey, chromosome transmission fidelity (CTF) assay | semi-permissi, indicative of chromosome instability (CIN); metascore strong (multiple hit) PMID:21552543
- SCL1: conditional, classical genetics, elevated temperature (30 °C - 37 °C), indicative of chromosome instability (CIN) PMID:20174551
- SCM3: reduction of function, systematic mutation set, chromosome transmission fidelity (CTF) assay, indicative of chromosome instability (CIN); metascore weak (multiple hit) PMID:21552543
- SDS22: conditional, large-scale survey, chromosome transmission fidelity (CTF) assay | semi-permissi, indicative of chromosome instability (CIN); metascore strong (single hit) PMID:21552543
- SEC12: conditional, large-scale survey, chromosome transmission fidelity (CTF) assay | semi-permissi, indicative of chromosome instability (CIN); metascore weak (multiple hit) PMID:21552543
- SEC17: conditional, large-scale survey, chromosome transmission fidelity (CTF) assay | semi-permissi, indicative of chromosome instability (CIN); metascore strong (single hit) PMID:21552543
- SEC39: conditional, large-scale survey, chromosome transmission fidelity (CTF) assay | semi-permissi, indicative of chromosome instability (CIN); metascore weak (multiple hit) PMID:21552543
- SEC61: reduction of function, systematic mutation set, chromosome transmission fidelity (CTF) assay, indicative of chromosome instability (CIN); metascore weak (single hit) PMID:21552543
- SFI1 (Sfi1p): conditional, classical genetics, semipermissive temperature (30°C), increased chromosome loss using a quantitative chromosome loss assay (CFIII) PMID:17392514
- SGF73: null, large-scale survey, chromosome transmission fidelity (CTF) assay, sectoring due to loss of a chromosome fragment, indicative of chromosome instability (CIN) PMID:16172405
- SGO1: null, classical genetics, chromosome transmission fidelity (CTF) assay, 6-fold increase in sectoring as a result of chromosome fragment loss due to chromosome segregation e PMID:28980861; reduction of function, classical genetics, chromosome transmission fidelity (CTF) assay, 6-fold increase in sectoring as a result of chromosome fragment loss due to chromosome segregation e PMID:28980861
- SGT1: conditional, large-scale survey, chromosome transmission fidelity (CTF) assay | semi-permissi, indicative of chromosome instability (CIN); metascore strong (multiple hit); similar results with sg PMID:21552543
- SGV1: conditional, large-scale survey, semi-permissive temperature, increased colony sectoring indicative of chromosome instability (CIN); chromosome transmission fidel PMID:21552543
- SHP1: null, classical genetics, chromosome transmission fidelity (CTF) assay, indicative of chromosome instability (CIN); high confidence set; intermediate sectoring phenotype PMID:17360454
- SIC1: null, large-scale survey, chromosome transmission fidelity (CTF) assay, sectoring due to loss of a chromosome fragment, indicative of chromosome instability (CIN) PMID:16172405; null, classical genetics, chromosome transmission fidelity (CTF) assay, indicative of chromosome instability (CIN); high confidence set; severe sectoring phenotype PMID:17360454
- SIR2: null, classical genetics, Increased rate of ADE2 sectoring and altered rDNA copy-number PMID:18997772
- SKP1: conditional, classical genetics, chromosome transmission fidelity (CTF) assay | semi-permissi, large increase in chromosome missegregation PMID:8706132; conditional, homozygous diploid, chromosome transmission fidelity (CTF) assay | semi-permissi, rate of chromosome loss (3.9% per cell division) and nondisjunction (1.7% per cell division) increas PMID:8706132
- SLD3: conditional, large-scale survey, chromosome transmission fidelity (CTF) assay | semi-permissi, indicative of chromosome instability (CIN); metascore weak (single hit) PMID:21552543; overexpression, homozygous diploid, elevated sectoring due to loss of a supernumerary chromosome fragment, an indicator of chromosome in PMID:27530428
- SLD5: conditional, classical genetics, chromosome transmission fidelity (CTF) assay | elevated temp, indicative of chromosome instability (CIN); metascore severe PMID:18439903
- SLD7: conditional, large-scale survey, chromosome transmission fidelity (CTF) assay | semi-permissi, indicative of chromosome instability (CIN); metascore strong (multiple hit) PMID:21552543
- SLM4: overexpression, homozygous diploid, elevated sectoring due to loss of a supernumerary chromosome fragment, an indicator of chromosome in PMID:27530428
- SLX8: null, classical genetics, chromosome transmission fidelity (CTF) assay, indicative of chromosome instability (CIN); high confidence set; mild sectoring phenotype PMID:17360454; null, classical genetics, chromosome missegregation events increased from 0.03% in wt to 0.11% in the null using a chromosome  PMID:23785440
- SLY1: conditional, large-scale survey, chromosome transmission fidelity (CTF) assay | semi-permissi, indicative of chromosome instability (CIN); metascore strong (single hit) PMID:21552543
- SMC1 (cohesin subunit SMC1): conditional, large-scale survey, chromosome transmission fidelity (CTF) assay | semi-permissi, indicative of chromosome instability (CIN); metascore strong (multiple hit) PMID:21552543
- SMC3: conditional, large-scale survey, chromosome transmission fidelity (CTF) assay | semi-permissi, indicative of chromosome instability (CIN); metascore strong (single hit) PMID:21552543
- SMC4: conditional, large-scale survey, chromosome transmission fidelity (CTF) assay | semi-permissi, indicative of chromosome instability (CIN); metascore weak (single hit) PMID:21552543
- SMT3: conditional, large-scale survey, chromosome transmission fidelity (CTF) assay | semi-permissi, indicative of chromosome instability (CIN); metascore weak (single hit) PMID:21552543
- SNO1: null, classical genetics, chromosome transmission fidelity (CTF) assay, indicative of chromosome instability (CIN); high confidence set; severe sectoring phenotype PMID:17360454
- SNP1: conditional, large-scale survey, chromosome transmission fidelity (CTF) assay | semi-permissi, indicative of chromosome instability (CIN); metascore strong (single hit) PMID:21552543
- SNU114: conditional, large-scale survey, chromosome transmission fidelity (CTF) assay | semi-permissi, indicative of chromosome instability (CIN); metascore weak (multiple hit) PMID:21552543; reduction of function, systematic mutation set, chromosome transmission fidelity (CTF) assay, indicative of chromosome instability (CIN); metascore weak (multiple hit) PMID:21552543
- SNU13 (RNA binding protein SNU13): conditional, large-scale survey, chromosome transmission fidelity (CTF) assay | semi-permissi, indicative of chromosome instability (CIN); metascore weak (single hit) PMID:21552543
- SPC105: conditional, large-scale survey, chromosome transmission fidelity (CTF) assay | semi-permissi, indicative of chromosome instability (CIN); metascore strong (multiple hit); similar results with sp PMID:21552543
- SPC110: conditional, large-scale survey, chromosome transmission fidelity (CTF) assay | semi-permissi, indicative of chromosome instability (CIN); metascore strong (multiple hit) PMID:21552543
- SPC19 (Spc19p): conditional, classical genetics, chromosome transmission fidelity (CTF) assay | elevated temp, indicative of chromosome instability (CIN); score mild PMID:20174551; overexpression, homozygous diploid, elevated sectoring due to loss of a supernumerary chromosome fragment, an indicator of chromosome in PMID:27530428
- SPC24: conditional, large-scale survey, chromosome transmission fidelity (CTF) assay | semi-permissi, indicative of chromosome instability (CIN); metascore strong (single hit) PMID:21552543
- SPC25: conditional, large-scale survey, chromosome transmission fidelity (CTF) assay | semi-permissi, indicative of chromosome instability (CIN); metascore strong (single hit) PMID:21552543
- SPC34: reduction of function, systematic mutation set, chromosome transmission fidelity (CTF) assay, indicative of chromosome instability (CIN); metascore weak (multiple hit) PMID:21552543
- SPC42: conditional, large-scale survey, chromosome transmission fidelity (CTF) assay | semi-permissi, indicative of chromosome instability (CIN); metascore strong (single hit) PMID:21552543
- SPC98: conditional, classical genetics, chromosome transmission fidelity (CTF) assay | elevated temp, indicative of chromosome instability (CIN); score intermediate PMID:20174551
- SPN1: conditional, large-scale survey, chromosome transmission fidelity (CTF) assay | semi-permissi, indicative of chromosome instability (CIN); metascore strong (single hit) PMID:21552543
- SPO7: overexpression, homozygous diploid, elevated sectoring due to loss of a supernumerary chromosome fragment, an indicator of chromosome in PMID:27530428
- SPP381: conditional, large-scale survey, chromosome transmission fidelity (CTF) assay | semi-permissi, indicative of chromosome instability (CIN); metascore strong (single hit) PMID:21552543
- SPP382: conditional, classical genetics, chromosome transmission fidelity (CTF) assay | elevated temp, indicative of chromosome instability (CIN); score mild to intermediate PMID:20174551
- SPT21: null, classical genetics, chromosome transmission fidelity (CTF) assay, indicative of chromosome instability (CIN); high confidence set; intermediate sectoring phenotype PMID:17360454
- SPT4: null, large-scale survey, chromosome transmission fidelity (CTF) assay, sectoring due to loss of a chromosome fragment, indicative of chromosome instability (CIN) PMID:16172405
- SPT5: conditional, large-scale survey, chromosome transmission fidelity (CTF) assay | semi-permissi, indicative of chromosome instability (CIN); metascore weak (single hit) PMID:21552543
- SRC1: null, classical genetics, Increased rate of ADE2 sectoring and altered rDNA copy-number PMID:18997772
- SRM1: conditional, large-scale survey, chromosome transmission fidelity (CTF) assay | semi-permissi, indicative of chromosome instability (CIN); metascore strong (single hit) PMID:21552543
- SRP101: conditional, large-scale survey, chromosome transmission fidelity (CTF) assay | semi-permissi, indicative of chromosome instability (CIN); metascore strong (single hit) PMID:21552543
- SRP102: conditional, large-scale survey, chromosome transmission fidelity (CTF) assay | semi-permissi, indicative of chromosome instability (CIN); metascore weak (single hit) PMID:21552543
- SRV2: conditional, large-scale survey, chromosome transmission fidelity (CTF) assay | semi-permissi, indicative of chromosome instability (CIN); metascore weak (single hit) PMID:21552543
- SSL1: conditional, classical genetics, chromosome transmission fidelity (CTF) assay | elevated temp, indicative of chromosome instability (CIN); score intermediate PMID:20174551; conditional, large-scale survey, chromosome transmission fidelity (CTF) assay | semi-permissi, indicative of chromosome instability (CIN); metascore strong (multiple hit) PMID:21552543; reduction of function, systematic mutation set, chromosome transmission fidelity (CTF) assay, indicative of chromosome instability (CIN); metascore strong (multiple hit) PMID:21552543
- SSL2 (TFIIH/NER complex ATPase/helicase subunit SSL2): conditional, large-scale survey, chromosome transmission fidelity (CTF) assay | semi-permissi, indicative of chromosome instability (CIN); metascore weak (single hit) PMID:21552543
- SSU72: conditional, large-scale survey, chromosome transmission fidelity (CTF) assay | semi-permissi, indicative of chromosome instability (CIN); metascore strong (single hit) PMID:21552543
- SSZ1: null, classical genetics, chromosome transmission fidelity (CTF) assay, indicative of chromosome instability (CIN); high confidence set; mild sectoring phenotype PMID:17360454
- STS1: conditional, classical genetics, chromosome transmission fidelity (CTF) assay | elevated temp, indicative of chromosome instability (CIN); score mild PMID:20174551
- STU1: conditional, large-scale survey, chromosome transmission fidelity (CTF) assay | semi-permissi, indicative of chromosome instability (CIN); metascore strong (multiple hit); similar results with st PMID:21552543
- SUB2: conditional, large-scale survey, chromosome transmission fidelity (CTF) assay | semi-permissi, indicative of chromosome instability (CIN); metascore strong (single hit) PMID:21552543
- SUP35: reduction of function, systematic mutation set, chromosome transmission fidelity (CTF) assay, indicative of chromosome instability (CIN); metascore weak (single hit) PMID:21552543; reduction of function, classical genetics PMID:33546497
- SUP45 (translation termination factor eRF1): conditional, large-scale survey, chromosome transmission fidelity (CTF) assay | semi-permissi, indicative of chromosome instability (CIN); metascore weak (single hit) PMID:21552543
- SWC4: conditional, classical genetics, chromosome transmission fidelity (CTF) assay | elevated temp, indicative of chromosome instability (CIN); metascore intermediate PMID:18439903
- SWR1: null, homozygous diploid, chromosome missegration, leading to a 7.2-fold increase in chromosome loss, using colony half-sector PMID:15353583
- SYF1: conditional, large-scale survey, chromosome transmission fidelity (CTF) assay | semi-permissi, indicative of chromosome instability (CIN); metascore strong (single hit) PMID:21552543
- TAD3: reduction of function, systematic mutation set, chromosome transmission fidelity (CTF) assay, indicative of chromosome instability (CIN); metascore weak (single hit) PMID:21552543
- TAF1: conditional, large-scale survey, chromosome transmission fidelity (CTF) assay | semi-permissi, indicative of chromosome instability (CIN); metascore weak (multiple hit) PMID:21552543
- TAF10: reduction of function, systematic mutation set, chromosome transmission fidelity (CTF) assay, indicative of chromosome instability (CIN); metascore weak (single hit) PMID:21552543
- TAF14: overexpression, homozygous diploid, large-scale survey, sectoring due to loss of a chromosome fragment, an indicator of altered chromosome stability PMID:10454593
- TAF2: conditional, large-scale survey, chromosome transmission fidelity (CTF) assay | semi-permissi, indicative of chromosome instability (CIN); metascore weak (single hit) PMID:21552543
- TAF4: conditional, large-scale survey, chromosome transmission fidelity (CTF) assay | semi-permissi, indicative of chromosome instability (CIN); metascore strong (multiple hit) PMID:21552543
- TAF5: conditional, large-scale survey, chromosome transmission fidelity (CTF) assay | semi-permissi, indicative of chromosome instability (CIN); metascore weak (multiple hit) PMID:21552543
- TAF7: conditional, large-scale survey, chromosome transmission fidelity (CTF) assay | semi-permissi, indicative of chromosome instability (CIN); metascore strong (multiple hit) PMID:21552543
- TAF8: conditional, large-scale survey, chromosome transmission fidelity (CTF) assay | semi-permissi, indicative of chromosome instability (CIN); metascore strong (single hit) PMID:21552543
- TAF9: reduction of function, systematic mutation set, chromosome transmission fidelity (CTF) assay, indicative of chromosome instability (CIN); metascore strong (single hit) PMID:21552543
- TFA1: reduction of function, systematic mutation set, chromosome transmission fidelity (CTF) assay, indicative of chromosome instability (CIN); metascore weak (single hit) PMID:21552543
- TFA2: conditional, large-scale survey, chromosome transmission fidelity (CTF) assay | semi-permissi, indicative of chromosome instability (CIN); metascore weak (single hit) PMID:21552543
- TFB1: conditional, large-scale survey, chromosome transmission fidelity (CTF) assay | semi-permissi, indicative of chromosome instability (CIN); metascore weak (multiple hit); similar results with tfb1 PMID:21552543
- TFB3: conditional, large-scale survey, chromosome transmission fidelity (CTF) assay | semi-permissi, indicative of chromosome instability (CIN); metascore weak (single hit) PMID:21552543
- THP2: null, classical genetics, chromosome transmission fidelity (CTF) assay, indicative of chromosome instability (CIN); high confidence set; mild sectoring phenotype PMID:17360454
- TOF1: null, classical genetics, chromosome transmission fidelity (CTF) assay, indicative of chromosome instability (CIN); high confidence set; severe sectoring phenotype PMID:17360454
- TOM22: reduction of function, systematic mutation set, chromosome transmission fidelity (CTF) assay, indicative of chromosome instability (CIN); metascore weak (multiple hit) PMID:21552543
- TOM40: reduction of function, systematic mutation set, chromosome transmission fidelity (CTF) assay, indicative of chromosome instability (CIN); metascore weak (single hit) PMID:21552543
- TRM5: conditional, classical genetics, chromosome transmission fidelity (CTF) assay | elevated temp, indicative of chromosome instability (CIN); score intermediate PMID:20174551
- TRS130: conditional, classical genetics, chromosome transmission fidelity (CTF) assay | elevated temp, indicative of chromosome instability (CIN); score severe PMID:20174551
- TRS23: conditional, classical genetics, chromosome transmission fidelity (CTF) assay | elevated temp, indicative of chromosome instability (CIN); metascore intermediate PMID:18439903
- TUB4 (gamma-tubulin): conditional, large-scale survey, chromosome transmission fidelity (CTF) assay | semi-permissi, indicative of chromosome instability (CIN); metascore strong (multiple hit); similar results with tu PMID:21552543
- UBR1: null, large-scale survey, chromosome transmission fidelity (CTF) assay, sectoring due to loss of a chromosome fragment, indicative of chromosome instability (CIN) PMID:16172405; null, classical genetics, chromosome transmission fidelity (CTF) assay, indicative of chromosome instability (CIN); high confidence set; severe sectoring phenotype PMID:17360454
- UGP1: conditional, classical genetics, chromosome transmission fidelity (CTF) assay | elevated temp, indicative of chromosome instability (CIN); score intermediate PMID:20174551
- UPA1: overexpression, classical genetics, frequency of loss of a mini-chromosome fragment (CFIII) increased relative to wt using a colony colo PMID:37436802
- USE1: conditional, large-scale survey, chromosome transmission fidelity (CTF) assay | semi-permissi, indicative of chromosome instability (CIN); metascore weak (single hit) PMID:21552543
- UTP13 (U3 snoRNA-associated protein UTP13): overexpression, homozygous diploid, increased frequency of chromosome loss and non-disjunction; 12- and 5-fold respectively PMID:10454593; overexpression, homozygous diploid, large-scale survey, sectoring due to loss of a chromosome fragment, an indicator of altered chromosome stability PMID:10454593
- UTP5: conditional, classical genetics, chromosome transmission fidelity (CTF) assay | elevated temp, indicative of chromosome instability (CIN); score severe PMID:20174551
- VPS64: null, classical genetics, chromosome transmission fidelity (CTF) assay, indicative of chromosome instability (CIN); high confidence set; severe sectoring phenotype PMID:17360454
- VTI1 (v-SNARE protein VTI1): conditional, large-scale survey, chromosome transmission fidelity (CTF) assay | semi-permissi, indicative of chromosome instability (CIN); metascore weak (single hit) PMID:21552543
- XRS2: overexpression, homozygous diploid, elevated sectoring due to loss of a supernumerary chromosome fragment, an indicator of chromosome in PMID:27530428
- YAF9: null, homozygous diploid, chromosome missegration, leading to a 23.0-fold increase in chromosome loss, using colony half-secto PMID:15353583
- YDR187C: reduction of function, systematic mutation set, chromosome transmission fidelity (CTF) assay, indicative of chromosome instability (CIN); metascore weak (multiple hit) PMID:21552543
- YDR290W: null, classical genetics, chromosome transmission fidelity (CTF) assay, indicative of chromosome instability (CIN); high confidence set; mild sectoring phenotype PMID:17360454
- YGL182C: overexpression, homozygous diploid, elevated sectoring due to loss of a supernumerary chromosome fragment, an indicator of chromosome in PMID:27530428
- YGR064W: null, large-scale survey, chromosome transmission fidelity (CTF) assay, sectoring due to loss of a chromosome fragment, indicative of chromosome instability (CIN) PMID:16172405; null, classical genetics, chromosome transmission fidelity (CTF) assay, indicative of chromosome instability (CIN); high confidence set; mild sectoring phenotype PMID:17360454
- YHC1: conditional, large-scale survey, chromosome transmission fidelity (CTF) assay | semi-permissi, indicative of chromosome instability (CIN); metascore weak (single hit) PMID:21552543
- YHR020W: conditional, classical genetics, chromosome transmission fidelity (CTF) assay | elevated temp, indicative of chromosome instability (CIN); metascore severe PMID:18439903
- YIP1: conditional, large-scale survey, chromosome transmission fidelity (CTF) assay | semi-permissi, indicative of chromosome instability (CIN); metascore strong (single hit) PMID:21552543
- YKL053W: null, classical genetics, chromosome transmission fidelity (CTF) assay, indicative of chromosome instability (CIN); high confidence set; mild sectoring phenotype PMID:17360454
- YLR235C: null, large-scale survey, chromosome transmission fidelity (CTF) assay, sectoring due to loss of a chromosome fragment, indicative of chromosome instability (CIN) PMID:16172405; null, classical genetics, chromosome transmission fidelity (CTF) assay, indicative of chromosome instability (CIN); high confidence set; mild sectoring phenotype PMID:17360454
- YML009C-A: null, classical genetics, chromosome transmission fidelity (CTF) assay, indicative of chromosome instability (CIN); high confidence set; mild sectoring phenotype PMID:17360454
- YML009W-B: null, classical genetics, chromosome transmission fidelity (CTF) assay, indicative of chromosome instability (CIN); high confidence set; intermediate sectoring phenotype PMID:17360454
- YNL140C: null, large-scale survey, chromosome transmission fidelity (CTF) assay, sectoring due to loss of a chromosome fragment, indicative of chromosome instability (CIN) PMID:16172405; null, classical genetics, chromosome transmission fidelity (CTF) assay, indicative of chromosome instability (CIN); high confidence set; intermediate sectoring phenotype PMID:17360454
- YOR300W: null, classical genetics, chromosome transmission fidelity (CTF) assay, indicative of chromosome instability (CIN); high confidence set; intermediate sectoring phenotype PMID:17360454
- YPT1: reduction of function, systematic mutation set, chromosome transmission fidelity (CTF) assay, indicative of chromosome instability (CIN); metascore weak (single hit) PMID:21552543
- YRB1: overexpression, homozygous diploid, increased frequency of chromosome loss and non-disjunction; 25- and 50-fold respectively PMID:10454593; overexpression, homozygous diploid, large-scale survey, sectoring due to loss of a chromosome fragment, an indicator of altered chromosome stability PMID:10454593
- YTM1: overexpression, homozygous diploid, large-scale survey, sectoring due to loss of a chromosome fragment, an indicator of altered chromosome stability PMID:10454593

Phenotype: colony sectoring: increased
Formation of wedge-shaped sectors, with a different color or appearance, in colonies of cells growing on a solid substrate.
Child terms with annotated genes: colony sectoring: increased (benomyl) (1)
